Organism: Drosophila melanogaster
Source: Gene Ontology annotations
Aspect: molecular function
Evidence codes: IBA biological aspect of ancestor; IDA direct assay; IEA electronic annotation

Genes annotated directly (1):
- Tpst: enables, IDA PMID:28211678; IEA; IBA

GO term: protein-tyrosine sulfotransferase activity
Catalysis of the reaction: 3'-phosphoadenosine 5'-phosphosulfate + protein tyrosine = adenosine 3',5'-bisphosphate + protein tyrosine-O-sulfate.
Identifier: GO:0008476
Synonyms: protein-tyrosine sulphotransferase activity
Parent terms: is a sulfotransferase activity; is a catalytic activity, acting on a protein
